immunodeficiency 45
Rattus norvegicus, Alliance of Genome Resources disease annotations

A primary immunodeficiency disease characterized by impaired control the replication of certain viruses and failure to develop an antiviral state in response to alpha-interferon or beta-interferon that has material basis in homozygous or compound heterozygous mutation in the IFNAR2 gene on chromosome 21q22.11.

Identifier: DOID:0111994
Synonyms: IMD45
Parent terms: is a autosomal recessive disease; is a primary immunodeficiency disease
Evidence codes: IEA electronic annotation

Associated genes (1):
- Ifnar2 (interferon alpha and beta receptor subunit 2): implicated via orthology, IEA based on IFNAR2 (Hsa)
